DMWD
Homo sapiens, Enrichr library BioPlex 2017

Set type: proteins that physically interact with the named protein or belong to its complex
Resource: http://bioplex.hms.harvard.edu/

Genes (17):
- GNAZ (G protein subunit alpha z)
- FERD3L (Fer3 like bHLH transcription factor)
- ALDH3B1 (aldehyde dehydrogenase 3 family member B1)
- WDFY3 (WD repeat and FYVE domain containing 3)
- APBA2 (amyloid beta precursor protein binding family A member 2)
- C1QB (complement C1q B chain)
- RFPL2 (ret finger protein like 2)
- RAB2B (RAB2B, member RAS oncogene family)
- USP46 (ubiquitin specific peptidase 46)
- TKT (transketolase)
- ARHGAP25 (Rho GTPase activating protein 25)
- GAK (cyclin G associated kinase)
- WDR6 (WD repeat domain 6)
- ZNF581 (zinc finger protein 581)
- ALOX5 (arachidonate 5-lipoxygenase)
- BCAT1 (branched chain amino acid transaminase 1)
- GPR3 (G protein-coupled receptor 3)
